Organism: Schizosaccharomyces pombe
Source: Gene Ontology annotations
Aspect: molecular function
Evidence codes: IBA biological aspect of ancestor; IEA electronic annotation; NAS non-traceable author statement

Genes annotated directly (1):
- uba42 (thiosulfate sulfurtransferase): enables, IBA; IEA

Genes annotated directly: enables, IEA (11):
cca1, cca2, cid11, cid13, ctu1, ctu2, pla1, pol4, rev1, SPOM_SPAC694.03, SPOM_SPAC806.06C

Complexes and other annotated entities (1):
- Cytosolic tRNA wobble base thiouridylase complex: enables, NAS PMID:18391219

Further genes annotated to more specific terms (68):
rpc34, cid1, rpo41, ker1, gal7, tam41, rpa2, rpc17, rpb4, ugp1, rpc19, trt1, rev7, rpb3, rpc31, thg1, cdc1, rpc2, uap1, rpc40, fmp40, rpb2, cid14, cdc23, mpg1,
rpb11, rpb9, rpc82, rpb1, rpa43, kpa1, rpc10, sua5, nuc1, pcy1, rpb6, mpg2, atp25, cid16, cdc6, spp1, rdp1, rpb8, rpa34, fyu1, ect1, rpc37, eso1, spp2, rpc53,
rev3, pog1, rpc1, sua1, rpb10, rpc25, cid12, rpb5, cdc27, rpc11, rpa12, cdm1, nad1, ceg1, pol1, bbl1, cdc20, grs1

GO term: nucleotidyltransferase activity
Catalysis of the transfer of a nucleotidyl group from one compound (donor) to another (acceptor).
Identifier: GO:0016779
Parent terms: is a transferase activity, transferring phosphorus-containing groups
Child terms with annotated genes: deoxycytidyl transferase activity (1); DNA polymerase activity (14); L-threonylcarbamoyladenylate synthase activity (1); adenylyltransferase activity (15); cytidylyltransferase activity (5); guanylyltransferase activity (4); uridylyltransferase activity (8); RNA polymerase activity (35)
